# TAF1 (TATA-box binding protein associated factor 1) (part 2 of 5)

Organism: Homo sapiens
Source: TFLink, small- and large-scale evidence

Targets, continued:
MYL12A, CD200, SLC38A6, GOLT1A, ZNF768, GPR137B, UBA1, CALHM2, NFKBIA, CAMSAP2, LUC7L2, ADARB2, SDR39U1, EEF1AKMT1, KCNC1, CARD8, TSLIG1, SLC25A35, ARHGAP32, SMPD3, ZC3H3, ZNF423, MTERF1, ZEB1, SLC24A3,
XAF1, RPS15, TDRP, TRBJ2-4, KNOP1, EP300, PRIM2, PIP4K2C, COP1, SMOC1, ACKR2, ZNF708, VAX1, BPNT2, SLC31A1, PFDN4, TBPL1, OSBPL5, P2RY1, ANKDD1B, FYRD1, PRDM5, SLC6A15, FGF2, KIF20A,
GCC1, CD81, BUB1, GAD1, ATP6V1G1, GABRB3, KLHL25, SUOX, TUB, CAGE1, RPA2, ANO3, SIRT2, STK31, TCF12, NRG3, HGFAC, ZDHHC14, CHID1, IL20RA, SLC44A1, ZNF132, NEDD8-MDP1, MAPDA, ESS2,
NPIPB2, CZIB, CRYBG2, KIF6, GNS, DIPK1B, NCCRP1, HMGN5, USP2, MEA1, SFT2D2, DSE, ZNF491, SSU72, ITPRIPL2, PQBP1, TRA2B, NFXL1, H3-7, PAAT, H2AC18, DRD4, PAK4, RBM14, GABRE,
CA14, TLCD5, NARS1, CSNK1A1, MSX2, PHLDB1, MMP9, SATL1, STK11IP, STK16, PKNOX2, ZNF341, KCNE4, SRRM4, IDH2, TRAJ12, GADD45GIP1, STAP1, ELF2, TUBA8, KCNH2, RBP4, IQUB, LDLRAP1, GLI4,
SLC71A3P, HEATR6, CA7, GDF5, BAG5, PCK2, SLC25A45, EMC8, ALDH5A1, WHR1, MATN3, TRBV13, IFIT2, FOXB1, MSH5, FOXJ1, SPAG16, ATXN7L3, GCHFR, ZNF267, ATXN2L, DHODH, TGIF2-RAB5IF, P3H4, GSK3B,
CARINH, ZBTB18, PIM1, ACSL1, RNPS1, KIF3B, FAM193B, RAB11FIP3, CHD1L, YIPF4, CHMP2B, CCR7, GJC2, CLGN, ARHGEF37, SEMA5A, MED8, TLX2, SYDE2, CAT, NDRG1, LEMD3, EFHD2, PATL2, SHKBP1,
UTP23, MESP1, POLR2M, ZNF2, CELF5, DPEP3, PROSER3, NADK, MRPS26, CTDP1, CDT1, DTX3L, EPPK1, FLNB, UBE2L3, RAB40C, FNBP4, CCDC30, REPS2, HOXB8, CENPBD1P, ANKRD33B, ALDH1A3, OSBPL6, CSAD,
GADD45B, DNAAF1, MYO5A, ZFAND3, ZNF70, SLC25A28, TTLL13, ANKRD1, RB1, MSMP, MIA2, TST, GCSH, TRIM56, SYTL1, CFAP119, DLC1, RNASE6, RPS27, FANCL, PRKCD, BLM, EIF5B, FAM199X, NOC4L,
LRCH1, PRRG4, KPNA7, IPO8, DEFB133, GARIN1B, ZNF518A, NUDT1, MTCL1, SLC44A2, ABHD11, ISYNA1, ZBTB34, FKBP3, LSM6, RAB17, ZNF430, TLR4, ELOVL2, COLGALT1, MED26, BAX, SNRPE, B3GLCT, MYLK3,
MLX, FRK, CLASP2, GMEB1, MCU, PAN3, KTI12, MED30, CPSF4L, CSK, PRSS16, TDRKH, IGSF3, KIRREL2, PHOX2A, PRKG1, RWDD3, STK10, LATS1, AEN, AARS2, ZNF616, C11orf87, CDC7, MEX3B,
FRZB, ASCC2, HSPA4, CHMP4B, MRPL22, CALCOCO2, NPB, ADGRE5, SPINT2, ATP4A, PDE5A, CACNA1C, SEM1, PTH1R, PCDHGB6, TRIM14, TXNDC5, EPB41L5, AGPS, TRAPPC6A, WASL, NMRK1, ZNF77, SETD1B, JUNB,
ACAP3, TTC28, RHOC, TOR1B, SSR1, ZNF732, HMGN3, SMIM12, RPRD1A, ABHD1, RNF19A, LGR4, TIMM21, TIMM17A, MYO7A, LRRC10B, IFIT5, H2BC21, GDF9, NEDD4, BTBD8, PPP1R1A, PPFIA4, DNAJA2, MED17,
PPDPF, P4HA3, PADI3, IZUMO2, AHSA1, LYAR, SPOCK1, GAS7, PRPF39, MYO1E, MAF, TRIM5, ENTPD1, SFXN5, POGLUT1, S100A10, SUPT4H1, LIG1, MTRF1, OGFOD1, BRD8, AQR, ABCB7, CA9, NECTIN1,
NME7, HOATZ, ALDH16A1, RAB40B, TIMP2, DLEU1, PIERCE2, TTC9C, ARHGEF26, DACT1, HAUS8, MNAT1, POLR2A, MRPL19, LRRC2, TMEM63C, PSMA5, NEK8, TNFRSF13C, SPTB, ZNF792, PDIA3, SRSF11, ST8SIA4, NEXMIF,
SHROOM1, CRYBA1, STRN4, ZIC1, TSSC4, TIGD5, ZNF441, SYS1, RPLP0, TBC1D10A, AMFR, PANK2, WSB1, PHRF1, CRLF3, PPIL3, TRAJ6, NEK10, C1QTNF1, YAF2, SHISA2, MYO15A, CHRNA1, SNAI2, ZNF575,
PTPN12, MOB3C, ADCY8, ABHD3, ATG14, IMPA1, NKX1-2, FITM2, SLC39A3, PNMA8C, MED11, DDX49, JAK1, NANP, ADA2, WDHD1, EVI2B, AIF1L, ONECUT2, ENO1, NQO2, POLD1, ATP6V0D2, OSCP1, ZNF394,
OAT, MAD2L2, GPR62, FHIT, RHBDL3, PTCH1, CLPTM1L, ADAMTSL4, UBE2O, S1PR4, NUDT13, RPL26L1, ACAD9, PRKD2, WDR82, CABLES1, MCM3AP, FAM3A, ZNF16, MRPL37, DLL4, CFAP58, DRC2, GPR15, ACTR6,
TP73, ZSCAN2, DDOST, LY6G5C, ANP32A, RNF182, MED22, CCDC51, DNAL1, ATG2B, GINS4, DXO, SLC35A4, NR2C1, SIT1, PPM1L, RHOQ, TTPAL, C1orf105, MICOS13, BLTP3A, FDX2, ZNF429, ZNF281, TMBIM4,
LDHB, ZNF165, TNFAIP8, TGM2, FCRLB, HEATR5A, PIGS, SSX1, INPP5E, SAFB, RABEPK, LAMA4, LRRC1, PLD6, SLC36A4, IGF2BP2, EXOC2, PAGE1, TAF6L, AVEN, GASK1A, MACROD1, BTRC, PDIA6, MTMR10,
LARP7, MIR9-1HG, RBX1, PTGR1, PCCB, ABLIM1, FAM110A, NUP88, AHNAK, MINDY4, IL15, YDJC, ZFHX4, SLC19A3, RAP2C, PRRX1, HVCN1, C19orf48P, BRD1, ASAH1, ACSS3, ADGRF4, DENND2A, MAPKAP1, BAD,
GHRL, HNRNPUL2, OGFRL1, FTSJ3, SCP2, OSBP2, KIF20B, TRAJ52, PHYHIP, SEMA3G, LUZP2, CAMK2A, IL17B, PINLYP, STIP1, FLT3, AZI2, MNDA, LRRFIP1, C3orf62, EPGN, ARC, CCDC136, BHLHE41, ZNF736,
DIAPH2, CORO1A, C14orf39, CDC37, NEURL3, BORCS7-ASMT, S1PR3, MICALL2, DUSP18, IFT52, PHACTR2, CAPN12, ESRRB, BCL2L12, YIPF5, HAS3, INO80E, KLHL2, GLB1L, L3MBTL2, PMM1, NANOS3, DIO1, LRIG2, ACSM2B,
ACD, USE1, IGHJ6, LMO7DN, COQ10A, SLC30A7, LHCGR, TWSG1, FLCN, OCIAD2, THEMIS2, RAB8B, STK17A, MMP19, MRPL2, HROB, RAB32, GOLGA5, SELPLG, SOAT2, CCDC43, ANKRD2, TSC22D4, SH3RF2, POLD3,
RNPC3, TRMU, PLXNB1, FOXK1, TJP2, LGI2, STOML2, KLF7, RBPMS2, THBS2, DENND1A, C1orf159, PXK, ASB9, SERF2, SEC14L2, HOMER2, COX7A2, IFT27, DYNLT1, SRGAP2, NOTCH3, PCDHA8, SYNPO2, CTTN,
MIP, KPTN, PHF20, LMTK3, CACNA1S, TMEM184A, TRAJ33, GPX3, SNX2, RIPK4, CCNL2, LYRM7, WDR13, PPP1R2, CDH24, CAMKK1, FADD, MEN1, APOBEC3H, ITGA2, STMN1, ARSK, NEIL2, VASP, KIAA1328,
PHF20L1, UST, UTP11, COX20, LYZ, OPRL1, R3HDM1, MAVS, LPIN2, C5AR1, JAK3, LAMA5, CPNE3, SNRNP48, AMN1, H2BC9, FBXO47, FAM169A, LPCAT4, MMP17, IGLV5-52, TUBB3, BATF3, CDK8, KLF11,
TRAPPC2B, SDCBP2, EPC1, LRRC34, MANF, KDELR1, C6orf118, PYGO2, CCM2L, ZNF737, CES2, TRAF7, ZNF420, CNTN4, ZNF331, MED14, TOMM40, PLPPR5, AZU1, RIMKLB, G6PC3, KCNC4, HKDC1, PHC3, NFKB1,
TMEM230, PDZD7, HOOK3, PNN, ALCAM, EDEM2, ABI3BP, DTYMK, MAP3K7CL, DTX3, RUMY2, ABCC1, SRGAP3, PREX2, TOMM6, CORO2B, GATB, MPV17, SIX1, CYSRT1, GALNS, KLC1, ZNF652, CACNA2D2, GTF2F1,
PNMA1, HOXA4, NKAIN3, GREB1, NR2F1, HMGXB4, CA2, MLF2, PCGF2, PIK3R6, HOXA13, KAT7, DEDD, NHSL3, EEF1E1, EIF4EBP3, DUSP12, BCAT2, KCTD10, MIDN, LETM1, DZANK1, ARRDC2, TTLL7, HLA-DRB1,
CCDC163, TONSL, PDCL, COG6, L3MBTL1, HP1BP3, RPUSD2, NAXD, MOCS1, NBPF12, ABCB11, RSU1, FLT1, HDAC4, ZDHHC18, DNAJC22, ADAR, GFOD1, KRT10, NDST1, NDUFB1, CES3, C2orf15, NXPE3, EXOC3L2,
GPR173, ELAC2, DPP3, CUL5, GATC, STX4, NIPA1, PDCD5, SOX5, IMPDH1, INSL4, LY9, INPP5J, PRDM4, FMN1, LURAP1L, NF2, SPAAR, RUNDC3A, DLK1, GAPVD1, MINPP1, PCDH10, SKP2, FRAT2,
MYSM1, RBBP8NL, NOLC1, FTH1, DAG1, TMEFF2, ZNF649, GPX1, SCGB2B2, RASSF5, GSTM1, TRIM68, LYRM2, TWNK, FIGNL1, DDIT4L, BLNK, ACHE, ORAI3, ABHD18, SLC13A5, NELFB, NOVA1, BARHL2, PRP4K,
PRR12, MED25, TTC9, BBS4, ZFP42, KCTD9, BAK1, RIPPLY2, PLPPR1, USP31, CNTNAP2, P3H3, PDE4DIP, RPS24, MAPKAPK3, RGS22, GRB10, RRP9, PAX8, CNTN2, UGP2, RIBC2, BLOC1S5, MAK16, GDA,
RND1, RINT1, CCDC177, GPX7, SLC5A6, CECR2, CSRNP2, HAS2, PIH1D2, MOGAT1, ANKRD46, GFM2, OPCML, ALDH1A2, GOLPH3L, CCDC28A-AS1, ZNF503, RELB, PSIP1, HNRNPH3, UBE2A, FCMR, SMPD2, ZNF69, ING5,
IK, CFAP20DC, DGCR6L, DBT, EZH2, ESRRG, BEND5, SPTLC2, EDN2, PLAAT1, CDK2AP2, DMRT3, C9orf40, MAEA, RSPH1, ZNF202, C5orf15, ESPL1, NRBF2, NUP85, HNRNPU, KLHL31, PCDHGA7, TMEM70, DFFA,
HNRNPA2B1, IFFO2, SUSD3, HSPB2, AP5S1, ANO10, ERO1B, EPS8L3, NAA25, TSLIG3A, CXorf38, RPL27A, FXYD7, SLC7A14, ARMC10, STRBP, THPO, FAM53C, ACTR1B, MB, TTC33, MOB3A, COX4I1, EIF5A2, THSD7A,
ULK2, BAHD1, NR5A1, CEBPA, RBM27, FAM13B, RASEF, DEPDC1, FYB2, SUMO1, TMEM106B, CDC16, CEP192, CASKIN1, EAF1, GRK2, IFT172, AGR2, ETS1, GNG11, MARCKS, GRWD1, GET1, KLHL35, PRSS23,
DCTN1, SLC5A9, SGPP1, ZFYVE27, AVPR2, NR6A1, DNAAF4, SLC18B1, DDX5, EIF4A3, USP49, VPS11, CD4, GPR21, ANKRD31, TARDBP, NCS1, TRUB1, SCYL3, CADPS, DNAJB1, ANKRD50, FAAH2, RPS12, SCAMP1,
KAZALD1, ZNF696, RETSAT, RNLS, GNG13, PCM1, ESF1, PEX39, CPAP, MSRA, CCDC9B, TEDC1, ZNF595, SREK1IP1, VPS51, ATPAF2, IFI27L1, SHARPIN, ZNF630, AASDHPPT, ARHGAP24, ZNF568, RGS7, SLTM, CFB,
TRIQK, AP2B1, SDHC, ZMAT4, TRMO, MAGEA10, CHMP4C, DPP8, NKAIN1, PAPSS1, CNN3, CDYL, KIT, MMP2, SPATA1, CDC42SE1, GAR1, UTP14A, KCTD12, RFX3, GBP4, UBE2C, SRSF10, ERF, NUBP1,
DPYSL5, ITM2A, LZTR1, FES, LRBA, CHST13, AKR7A2, PARD3, RAB5C, ANXA6, CEBPD, NCOA7, SPRING, CRAT, RBMS3, OTUD7B, HSDL1, OXNAD1, VPS26C, RPGR, TMEM43, ZNF12, MYH9, SENP5, NRROS,
DYM, B4GALNT1, GPR61, GLMP, RFC4, C17orf100, RCE1, APELA, BATF2, DESI2, UNC5C, CPSF6, FEN1, RPS18, COX6A1, ZDHHC2, FOSL2, ARG1, MICU3, KMO, SYVN1, VMA12, ZBTB25, ATP6V0A1, NFIL3,
ELFN2, ASPHD1, MPHOSPH10, XRN2, C1RL, TUBAL3, HOXC10, CENPT, SCRN3, PPIL4, DROSHA, UBR5, KDELR2, MYL6, BCL3, BSND, GRIN1, SYT1, ADD3, NGFR, AGPAT1, SLC27A3, CDKN1A, RBM5, FOLR3,
LXN, SYNGAP1, TCP11L2, WDR70, KHDRBS3, AKR1C3, NUP214, PRR4, HIVEP1, WDPCP, CDC42EP1, PTPN9, NOL8, ITPR3, RNF25, AKAP19, ERV3-1, LEO1, MAP3K8, TMEM200C, CALCRL, GLA, MXI1, HNRNPF, RAD51D,
AARD, UBE2H, IER2, PDCD7, PCP4L1, HMOX2, CDH12, MYO18A, NEFL, GTF2I, SPTSSB, NAA30, NKTR, DCTN6, DOCK4, SHC2, SHANK3, PRRC2C, CKB, MAST3, ANKRD52, RIMS4, HOXC6, VAMP7, ESR1,
NDFIP1, SLC25A11, ALDH1B1, LAMTOR1, PRKAA1, ING4, CDKN1B, SEPHS2, LACTB, SNRPB, VCF1, TSC22D1, NRN1, PGPEP1, PLA2G12A, TIMM9, COX7A2L, EIF2AK1, GABPB2, MINDY2, ZNRD2, GLI2, SPOP, WDR20, CLPSL2,
ZNF512B, SLC16A3, SLCO1B3, PRR36, CCDC92, PLOD3, EIF1AX, POGLUT3, BICDL2, TRIM58, KICS2, GPHRB, LIN54, WRNIP1, HDDC3, CFAP276, F12, TWIST2, NFKBID, CSMD1, PORCN, MOAP1, DNAH10, CPNE8, HNF4G,
PDE7A, CAPN14, ATG13, NDUFA12, ZNF280B, HLA-A, H1-10, APOBEC3D, AQP6, SDF4, JPH3, SLC26A6, SMC2, ASPH, KAT14, RPRD2, BFSP1, COL12A1, ZNF32, B3GNT7, EPB41L4B, COL3A1, IGLJ3, TACC1, ITIH4,
TREH, ANXA5, NOD2, CMTM6, DAAM2, GALNT12, AMIGO2, CRYBG1, WBP4, TAOK1, RPS6KA1, PCYT2, CHST12, KNSTRN, PDCD2L, CRIP1, PSEN1, TSLIG2, RBM12B, MTHFD1, MRPL48, ABCD1, OSGEP, RNF175, TNS1,
BMP1, CCNK, AMOT, RPRML, SPATA4, ERCC6L2, THTPA, CSNK1E, BCAS2, ASRGL1, HNF1B, SAMD8, ARAP2, DUSP23, NASP, PRPF6, MARCHF7, SERPINA5, CIAO1, PER1, EPCAM, MED12, PSMA6, PAMR1, ADAT1,
PRSS53, ZNF439, UGGT1, SCARB2, SH3PXD2A, YME1L1, ATP8B3, ASPG, KTN1, CYB561D1, PLSCR4, MAP2K3, PSTPIP1, PGAM5, BAG2, CEP78, FDXR, JPH2, ARMCX5, MCMDC2, POU3F4, COG7, PRR15L, ITPRIPL1, IGBP1,
ZCWPW1, ORAI1, PRLR, CPPED1, ACTR5, ATP2C1, PACRG, WDFY3, SSBP2, MAP4K1, VSTM2L, CPLANE1, IGHV6-1, P2RY10, POLDIP3, RGS4, ACSL6, STXBP2, DOLPP1, DYRK2, GATA4, SNAI1, IGSF22, GPR137, PDXK,
TTBK1, KCNH6, HMG20A, IL13RA1, CCSER2, MIS12, CENPE, CD3D, RPS15A, PTPRM, GOLGB1, APOBEC3F, COL27A1, GLRA1, SMC1A, NPPC, PARP14, MED7, HAGH, CHKB, NSD3, SPATA24, WDR77, PKN3, EWSR1,
TRIM44, TNNI3, TPR, NDUFAF5, CELSR2, ZNF516, SH3YL1, ANKRD60, ARL1, GJB1, LDOC1, RFXANK, NEDD9, TMEM62, GPSM2, USP39, CHRNA5, CEP170, NBAS, IPO4, STEAP2, ANO6, DMAC2L, C8orf88, DDX19B,
TFAP2C, DVL2, NCEH1, SHE, TUBB2B, OXTR, TPCN2, TGFBI, GPATCH1, NUP98, EGLN1, DUSP4, KYNU, PHF8, KALRN, POM121L2, AP5Z1, GPR161, LSS, IFI44, KLHL5, MORN5, MRPS15, PIGBOS1, POLG,
FBXO27, SCAP, FBXO5, PEX11A, DENND2D, CHMP3, ZDHHC17, SMG9, NUP62CL, CLSTN1, APOL3, CCDC12, NUDT8, ZBED1, RNF212, MIER2, TBC1D16, FBLN5, ARHGAP33, WDR36, TLK1, LIG3, WNK2, FCRL5, TMEM164,
ZNF285, REEP6, CLCN5, CIMIP5, PCDH19, PTK6, RTKN, AADAT, UBR7, GALNT15, SLC35F4, POLR1A, P2RY11, GEN1, TACC3, EPHA5, NUCB1, TSPAN15, ICE1, FHOD3, VCPKMT, RAB33A, ITGAV, ADNP2, PPIC,
R3HDM4, WDR1, FPGS, TCHP, FGF21, RPS6KA4, ALOX5AP, DNAJC13, GGN, PLAC8, DQX1, TTN, MRPL32, ZNF853, TRDJ1, CACNA1D, ZNF280C, PSKH1, ZNF764, NDN, SRGAP2C, SMS, CKMT2, SH3GL3, AP4B1,
MROH8, MAN2A1, XKR9, OCEL1, G6PD, SCRIB, CCDC28B, ATP6V0E2, KDM8, SSBP3, ARL4A, ZNF287, GPX4, MIS18BP1, TRAV8-3, CTSV, EDEM1, SYTL4, RUNX3, IKZF1, APTX, NUP153, ANKDD1A, TAF1C, ATP6V1A,
PNKD, PARL, MARK3, RIC3, BTBD2, MTG2, FOXL1, TOPBP1, STK32A, ZNF253, LEMD1, TSPAN5, APPBP2, MBIP, STRADA, SLC6A11, TMEM105, FBXO3, OTUD6B, DESI1, HOXD1, VEGFC, METTL2B, TOX4, NR1D2,
MAGI2, MAP7, SHROOM3, HOXA5, KRT17, DERPC, SYT17, HMGB2, PIEZO2, BRSK2, COX6B2, ZNF674, YBX1, ZNF891, RLN1, BICD2, ADCY9, SEH1L, NDUFA5, NAT2, GNB1, HDAC1, EMC10, TRAF3IP3, TMSB10,
SLFN11, PPP1R8, ANO4, BRD9, PHLDA2, CBLL1, PLCL2, GGNBP2, TYW2, CLIP3, KCNN2, NDUFA10, SLC7A2, ATP6AP1L, SLC12A8, PGAP6, MACROH2A2, ST3GAL2, ESD, ARGLU1, LRRK1, SIX5, PSME2, RCN3, NLRC4,
PURG, PHF23, THBD, FBXO42, CEBPB, CD68, ZFP69B, TPP2, KLHDC9, SRFBP1, GET4, DBNDD1, RORA, CDK5RAP3, ZBTB6, GID4, ABCD4, MYG1, MRPS9, SLC25A43, NMRK2, PPP5D1P, TUBGCP6, DTHD1, ELOF1,
ABCC2, PTCD3, PRRG1, SLC27A5, EDNRA, SULT2B1, ADH5, OAF, UBA52, PPP1R7, TGDS, CDC14A, KIAA0586, PLEKHG3, MPDZ, PSMF1, SLC22A15, INPP5F, LRP1B, NOMO1, KDM6B, MDH1, KCTD17, RAPGEFL1, RAPGEF5,
ARPC4-TTLL3, CYP2S1, LRRC37B, NUP42, PIPOX, UQCC5, H1-5, GUCD1, DPH5, UCK2, VDR, CHCHD6, TRIM66, ZNF276, DNAH12, RNF208, MUC2, LAYN, SUN1, GPATCH2, RAB36, PTPRCAP, RAD54L2, SNX6, MARVELD2,
FOXP2, CADM2, RND2, DMGDH, DCLK3, DRC1, ELK3, TTLL9, GON7, ELAVL1, TASOR, MTA2, DNAJC3, LRWD1, IFITM3, FCSK, PFKFB2, BPGM, POLD2, PLEKHF1, LMO2, EXOSC3, STXBP3, MXD3, WNK3,
RAB3GAP1, DCUN1D1, KMT5A, CMAS, GRIA4, DHDH, TMEM50A, TFAP2A, CLU, DYNC2H1, CDHR2, SLC39A8, ZC3HAV1, MAGEH1, DCX, CYS1, SEMA4B, OTULINL, CCDC66, KRTAP2-4, CYP8B1, DOCK5, RPS6KA3, WAPL, MED6,
LIM2, ZG16B, CPN2, COL9A1, SOSTDC1, MSH4, LYPLA2, FAM8A1, PTPMT1, GPR176, VIPAS39, CSMD2, BTNL8, SDHA, NDUFAF2, HLA-DQA2, NAV3, AP1G2, RAB2B, KATNA1, ZNF697, PRR18, RAB8A, CKAP5, MPIG6B,
LVRN, ARL2, PKP2, GRB2, VAT1L, MED4, CCDC102A, THOC6, POGZ, DNASE1L1, SYT12, SNTA1, UGT2B7, TYW5, WDR18, ARIH2OS, ACER3, DDB2, LONP1, PARP9, CX3CL1, SRPX, CSGALNACT1, AP1S1, TTC9B,
BANP, AAMDC, CABCOCO1, QTGAL, HERC5, ZMYND15, ABHD13, CBFB, CCDC32, TSPYL2, KBTBD8, ERBB3, ARID3B, GPATCH3, ZNF804A, CEPT1, FHL2, TSG101, POMK, PTPN4, SLC12A4, NHS, LEPR, TEX15, SHISAL2B,
ABRAXAS2, ABLIM2, VSTM4, FNDC4, TAF4, ZNF776, CCNB2, RIMS1, ZNF629, LSR, NINL, KCNAB1, PNPLA6, CEP162, TIMM10, MRPL11, TOR1A, PEX5, OCSTAMP, CDCA3, IL18, UBE2N, SYT2, EXOC7, IGLV4-69,
IRS4, PRAF2, PPAT, SNRPD2, ETS2, GBF1, JADE1, TMED3, TNFSF10, THRAP3, NAA10, MRPL17, PSMD12, PPP1R12A, DDX18, RASSF4, MRPL33, BOP1, NDE1, PCDH7, ZSCAN9, DEK, CMYA5, PSMB5, SMIM13,
MTMR1, POLE, ZNF274, BCOR, MIGA2, NEURL2, TPCN1, SRPRA, UBE2I, NHERF1, SACK1E, AURKAIP1, XRCC6, LHX1, VEPH1, LZTS3, MRPL46, ZNF567, SURF6, CIAO2B, SPTLC1, TRBJ2-5, NT5DC2, ARFGAP1, HPS6,
RAP2B, FLOT1, MARS1, MAOA, FOXA3, IQGAP1, RPL23A, FBXO33, GOLGA7B, OPRK1, CYP11A1, MTTP, NFIX, SLC67A1, FOXO6, PKMYT1, TRMT10C, INTS13, ADORA2B, DDX46, IGFBP1, MPP1, MOCOS, IP6K2, NEURL1B,
CNIH3, MGP, TARBP2, DEF6, ZNF318, ZWILCH, NRG1, ZC3H8, TOP1MT, MAPK13, SCML1, AGO2, FRMD4A, PDHX, SOWAHC, CBLN1, POLK, NICOL1, ATXN7, PACSIN2, HSD17B12, GYPC, UCHL1, CHRND, ABHD5,
RNF217, GAS6, RPL10A, SINHCAF, PSMC6, UPRT, NOL3, ZDHHC3, MARCKSL1, NFKB2, PNPLA8, MFAP3, ERAP2, CCL27, TOB1, DNLZ, IMP3, SLC2A8, FSD1, TSTD3P, UNC5D, MED31, F11, SRPRB, SAMD15,
ZFYVE21, SPATC1L, FBXO38, REDIC1, LGALS8, SIGLEC10, MYEOV, SENP7, MAGEC1, PCNP, IFNLR1, IDH3B, RNF41, TUBA4A, PCID2, ZFX, CHRNE, PCDH11X, MECR, FZD6, IPO11, GABRA5, FRA10AC1, GTSF1, SRSF2,
NARS2, SCUBE3, TSTD1, PAK1, SP2, HIPK2, ACP6, LARP4, CCDC91, ZNF71, APOC3, LRFN4, LTB4R, IKZF4, ACOT4, CHRAC1, HMG20B, DNM1L, MSTO1, RABGGTA, MED12L, SP7, CWC15, KSR1, SWI5,
ZNF626, BEND3, CAPN6, SUV39H2, COX8A, IGLJ5, L1TD1, ABR, DEF8, MLNR, NAPRT, EFEMP1, THOC3, CUEDC2, DNPH1, RPL29, EPHA10, ZIC4, SAFB2, ERMN, SET, TLCD4, ACBD4, IQCH, TRAJ34,
POLB, KDM5C, CCNB3, LDHA, GDF15, TIMM10B, ARL2-SNX15, NOP14, BEST2, API5, GNAS, ZC3H15, RNF20, GART, TMEM102, ZNF79, TCTN1, ELOA, GPNMB, SLC26A4, FAM181B, THAP12, RAPH1, NUDT19, GFI1,
USP5, TRIM16L, TMA7, PRR3, ISG20, LIPT2, PTRH2, PPP1R3D, DDHD2, CPSF3, TSNARE1, SNCAIP, ESCO2, ARL4C, IDNK, MRI1, SENP3-EIF4A1, PTAR1, PEX19, ME3, SCAF1, GTPBP6, METTL13, TBX15, RCOR2,
DCAF5, R3HCC1, STAC, GRM2, RMDN1, BEND4, GRIP1, TTYH1, HLA-DPA1, SLC23A2, PNPT1, RELA, LOXL1, ASNSD1, JAM3, RPL27, DHRS3, CEBPG, ASPNAT, PCF11, PHF21B, TMEM254, SPTAN1, C21orf91, FAM120A,
SLC17A9, CHD8, ATOX1, NDUFB5, ACOT12, URB2, CCNY, ETHE1, GSTM4, NUDT15, RNASEH1, SYT8, TBXA2R, RTL5, C19orf73, ZMYM2, CYP2C18, TMEM253, TAPT1, POLR2I, EHD4, NOL9, TEAD1, PLLP, NDC80,
NALF2, CSPG4, RPUSD1, ABCG4, CUX2, LYNX1, GNL1, TMEM59L, ACAT1, RNASE4, PSMB3, AKT1S1, MFGE8, TMEM135, HMGCL, ZFAND6, C11orf71, IKBKB, ERAP1, SPHK2, STC1, C11orf52, COL16A1, SEL1L2, HTRA3,
KRCC1, TXNDC11, SLIT3, TRIM35, DHX8, GABPB1, SPP2, SPATA2, DZIP1, HS3ST5, CDC42, COMMD5, TNRC6A, ZFC3H1, MON2, ANKEF1, ZZEF1, GPR183, HSPA9, ADIPOR2, GTF2F2, MND1, CRMP1, RABIF, TPK1,
WEE1, ZNF705A, ITSN1, EMSY, RMDN2, ZMYND19, FUBP1, PARG, SAV1, KARS1, RMND5A, ERGIC1, CDCA7L, ITGA2B, PRKAR1A, ESRP1, FAM117B, CCDC40, RANBP17, YEATS2, WFIKKN1, NEK7, LRIG1, TMX4, POMT2,
MCM6, OSGIN1, PPP6R3, GNAI1, ELL3, SHPRH, WNK4, PELI2, SNCA, GSPT1, CYRIB, SLC2A6, SEC24B, ADGRG1, PAK6, ZNF594, ZNF407, LRFN5, POC1A, RPL18, DBNL, SDHAF1, SEC16B, BACE2, SOD2,
COMMD3-BMI1, LPXN, RNASEH2B, ABCC9, EDEM3, RNASEK, PTBP2, HOXD9, COLGALT2, UBE2Z, ZUP1, FKBP15, MED10, BMPR1A, MIF4GD, TEKTL1, ARHGDIA, FNTB, CROT, SLC7A5, TRPM3, HAP1, MRNIP, CANT1, STIM2,
PLK3, METTL24, DCAF12L2, ELP6, MGAT2, LAIR1, HLA-DOB, EPB41L4A, NCAPD3, ZFAND4, STAU1, DDX24, GTF3C6, RTEL1-TNFRSF6B, CRYZ, APBB2, SAP30, MFAP2, RHBDL1, WNT9A, MYOM2, MED13L, KLF3, SLC38A2, WDR90,
ARHGEF7, FGD6, ZNF540, CASP2, FAM86B1, SP5, METTL5, ZNF573, RAB7A, ACTR3, ANKRD45, PRDM10, CABP1, CCR1, TMED10, ZNF782, CHMP4A, SPCS1, ZMIZ1, NHLRC3, ATP10D, PRMT1, ZNF746, HSD17B13, GABRG1,
SIKE1, MPV17L, SLC4A3, APOBEC3B, CTSC, GGA1, SLC17A4, USP54, PTBP3, AGGF1, STEAP4, CLPTM1, TMEM178B, DBNDD2, RIOX1, ZNF195, NAT10, SAT2, SOX18, BRI3, SNX30, CHSY3, TACR3, PTPRZ1, UXT,
CINP, RABL3, PDF, RBM42, CDK11B, C2orf81, NPM3, NIPBL, MRGBP, ANKS1B, CHEK2, TLE3, PTPRC, KXD1, DUSP3, PSMB10, MANSC1, KLHL28, SPEG, SUCLG1, DNAAF10, ZNF83, ZNF337, ATP6AP2, CCDC175,
IQCK, RBM33, SLC6A9, CKS1B, AK7, USP32, HPCA, TRAPPC2, C7orf25, KRABD5, SLC8B1, HES6, RAB14, PALMD, FCHO2, PLCB1, ALDH1L1, TXLNG, ADAMTS14, CHST15, AP3S2, MRO, MARCHF9, MFNG, POR,
NDRG3, RPL15, HLA-DRA, RHOB, MAP1S, SERPINA6, NOP58, LRTOMT, CNRIP1, CABYR, RHOJ, TRIM3, F2, JAG2, SLC35G6, CXCR4, SCARA5, WAS, INAFM1, RRP15, SLC52A2, TMEM237, RP9, FIMP1, ACOT6,
PRKAR2B, MYBL2, MRPL50, TCEA3, NEIL3, CHEK1, ADAM33, URGCP-MRPS24, SPTY2D1, CLNK, TSPYL1, GLYATL1, AMBP, XKRX, PPM1N, RPTOR, MAP2K7, CFAP210, CCL5, ZNF529, VMA21, NUDT4, TAFA4, FAM227A, GNPTAB,
OGG1, CH25H, ZC3H6, HTT, VPS13B, SNRNP200, COMMD7, CWF19L2, FAM219B, BCDIN3D, SELENOW, ZIK1, IRF6, PCSK9, IQSEC3, FSIP2, RDX, BBS10, CHST3, CENPS-CORT, RASGEF1B, ENG, CD79B, DLG2, MEIS1,
CD74, CHGB, ZFAND1, PDHA1, IGFBP5, CYP2C9, FAM171A1, SLC25A32, ZBBX, AHR, C4BPB, COMMD4, H2BC3, TMPRSS9, CRYBG3, INO80B, COQ8B, EPG5, DPH2, NRN1L, NBEAL2, JUP, HS6ST3, TMEM80, NEK2,
BAZ2A, ZKSCAN2, CD320, WASF1, DALRD3, CPB2, DERL3, FHIP2A, RUVBL2, PCSK4, EPHA7, DOP1B, TTC23, RPA3, DLEU7, SCD, SH2D2A, BLVRB, STAM, MSLN, TRPV2, TMEM260, AFDN, GSTM5, KIF9,
KLF8, SLITRK5, NT5C3B, PCDHGA10, RBMS2, FEZF1, SRPK1, TPD52L2, AFTPH, BTBD3, PHTF1, GPI, MICAL3, KREMEN1, MORF4L1, MAPK1IP1L, ZNHIT1, EPM2AIP1, ST3GAL3, C6orf120, EXOC3, SLC35A1, FOXI2, MYO1C, PRDM14,
NOVA2, FAM32A, LIPT1, PHAF1, WIF1, HSPA1L, TRAJ23, ENSA, MTRES1, LOX, RNASET2, ZNF224, ADHFE1, CDADC1, GRM3, NETO1, CDK1, GRSF1, IRAK1BP1, MTFR1L, PPP4C, PBX3, SLC27A1, TTLL3, BBS2,
NAP1L3, PDCL3, IGLV1-51, SLC25A53, PLEKHA3, PRADC1, CD46, ADGRB2, ZNF787, DRAM2, BCL6, POLRMT, RASGEF1A, CORO1C, SF3A1, LNPK, CABIN1, HRH2, BRD3, LRRC42, PLCL1, CCDC170, PROKR2, ADAMTS6, PRDX2,
ATXN1, AOPEP, LAMC3, STXBP6, PCDHAC2, CTSO, COX18, LRRTM1, CTXN1, NEUROG2, SHANK1, BCAT1, TCTN3, MTFR2, MPZL1, PET117, SENP1, NLGN3, GPR132, EXOSC4, ADGRV1, WASHC5, DDX60, ZNF182, MRC2,
PRKCE, IL23A, POMGNT1, FIBP, ERC2, TSPOAP1, ZFY, ARFGEF2, ARMC7, DIP2B, C22orf46P, PAIP2B, NFIA, MDP1, TRPC1, SP140L, GPR55, ACSS2, CCDC97, PIP4P2, DHX57, ZNF814, SRRM2, SMKR1, MRPS28,
SETD9, C2orf92, TAB2, KLK2, MYO6, KLHL4, MPHOSPH6, NEURL4, HIVEP2, WDR89, PLEKHH2, KRR1, ADAMTS19, CDIPT, AGPAT5, ERFL, GPA33, ZNF214, KIAA0513, PTPN21, KANSL1, PSMA7, DEGS2, PTEN, GPC3,
TPI1, C20orf96, LAMTOR5, KREMEN2, GLIPR1, ANKS6, PRKCSH, NPHP4, TRPC3, TCEANC2, ARL10, GBP2, SULT1E1, NOD1, CSTPP1, CD2BP2, ZNF384, USP7, GRHL3, CYP1A1, PSME3, RNF34, ARHGAP27, PSD4, BABAM1,
TMEM41A, NFS1, WIPI1, MAGEC2, SIX4, MTNAP1, ROPN1L, CRTAP, ZFAND5, MORC2, CDK5, TRAPPC4, DEPP1, STPG2, RASL11A, GDI1, TCIM, DMWD, MYOZ3, MINAR1, RPS19, NDUFA3, UBE2J2, CACNA1A, GULP1,
PIK3R2, PRTG, WDR5, DNAJA1, SRP54, OLFML2B, FNDC5, SLC67A2, NPM1, CCNI, KCNE3, SCG3, EOLA2, NEDD1, SAXO5, RAB19, CLCN3, LUZP1, PTPRA, OPTN, MTDH, DHFR2, DDX3Y, COX5B, WNT5A,
RALGPS1, CLECL1, ZC3H10, BLOC1S5-TXNDC5, FCGRT, PNMA8A, IRAK3, DAZAP1, FBXL17, SIN3B, SH2D4A, SMAD9, EPHB3, EBF2, RECQL, TMED5, GDF11, USP40, QNG1, VPS26B, DKC1, AFG2A, RAB13, RUBCN, DNAJC8,
LRRC8B, SQSTM1, ACBD6, SSBP1, TEFM, VPS13C, APBA1, CHST9, CAAP1, AGO3, TMEM160, CAND2, S100A3, TRAPPC8, SGCB, CDC34, SEC22B, FYTTD1, UBB, MAD2L1, CNPPD1, EIF2S3, TMEM108, SGIP1, RPS19BP1,
CASP1, SLC34A1, PRIM1, ATF6B, PLEKHO2, TSPAN14, SMIM15, SPIRE2, SMARCB1, SMARCC1, CLEC1A, L1CAM, NCOA5, PITPNA, CAPN1, CCDC78, CACNA1E, PRND, SLC15A4, USP47, HIGD2A, ZMYND10, GPRIN1, STK35, ADH1C,
ZNF844, PRODH2, MPV17L2, HBQ1, LLGL1, RO60, CYTH3, TMCC2, SEMA4G, TAF8, CAMK2N1, CFAP70, CCDC93, ADAM19, ORC1, MOSMO, RPS6KA6, ADAM15, MMGT1, SLC22A3, RNF126, MAN1A2, DOK1, CEMIP2, GMFG,
MARCHF10, FRMD6, ZSWIM3, PELO, CNKSR1, LRG1, TPD52, STAT2, TRRAP, SLC12A1, NPY5R, MRPS10, BTD, DDIT3, EPB41L1, CBX7, SPARC, TNNC1, RYK, IQSEC1, ZNF512, NID2, TM9SF1, ZMAT5, HOXC9,
PPM1D, BOLA3, GPR149, ADH1A, TANGO6, KHDC1, DTNA, KDM6A, CSF2RB, CDK17, NSUN4, BTBD17, COLEC12, PPFIA2, HDAC2, FARSA, IFI30, TMED7, SMG1, PGBD3, ZNF563, IL2RG, POC1B, PROKR1, IQCC,
VTN, FZD3, TMEM121, CHKA, TUNAR, STK3, PRPS1, FBN2, ZBTB39, ESRRA, HOXB4, PKD1, KCND1, PTPN5, ZNF860, IRAK4, RAD51B, TULP4, TSGA10, EYS, TMEM177, C19orf33, SPATS2, BCL7C, SCLT1,
COL8A1, B4GALT6, EPHX3, GALNT5, PACSIN1, ANKRD9, NYAP2, NCOR2, TMEM127, ANKRD42, EVC2, PET100, KIFC3, PRRC2B, POLR2G, C3orf80, RBPMS, LEAP2, SEMA4D, DIAPH3, C12orf43, DHRS1, AASS, TXN2, FBH1,
KIF7, SLC35D4, C9orf85, CPS1, CATSPERT, TXNRD3, RGS1, ADSL, CTC1, RWDD2A, TRIP12, RPP30, MASTL, UQCC2, ZDHHC12, ETFBKMT, PSMB2, SPOCD1, KLHDC4, MTARC2, PLD3, SMAD4, FIP1L1, BCL11A, LRP6,
CEP112, ATP1A2, RETREG3, SMIM10L2B, GFI1B, RAB5IF, SH3GL1, COL1A1, ELAPOR1, INTS4, TMEM65, KRT80, BARX1, HELZ2, THUMPD3, HAUS1, SPCS2, GABRP, GNA14, CADM3, POGK, UGT3A2, ADRB1, MPC2, MAB21L3,
PHKB, MAT2B, COPZ2, POMGNT2, NOTO, ZBTB45, MXRA5, ERCC5, HES2, LRCH2, RUSC2, PARP11, SMYD2, INVS, PLOD2, HSCB, SMIM29, ADGRB3, ANKRD18A, CADM1, MPZL2, SSB, SAMD10, PLCD1, YTHDF1,
PLPP5, CYP2C19, ZNF707, PYGL, ACTR2, FKTN, PELP1, PLCD3, LUC7L3, FBXO7, ARAP3, BARD1, F9, CEMIP, FAM89A, ZBTB7C, E2F6, ATP5MC2, PPP1R12C, KIAA0825, DRC5, UHRF2, PLAAT4, FSCN2, SMIM32,
CFAP45, AKIRIN2, ZNG1B, PDSS2, NHERF2, LRRFIP2, UNC119, C6orf136, CD274, DHCR24, CCDC124, PRR14, SLC25A13, PPP2CB, LHPP, COL5A2, FANCD2, GNA13, ZNF625, ZNF850, IFT122, RNF213, CALB2, ZNF608, TUBB4B
